microRNA set: dopamine transport (GO:0015872)
Species: Homo sapiens
Database: miEAA, GO Annotations indirect mature

microRNAs (76):
- hsa-miR-124-3p
- hsa-miR-1272
- hsa-miR-1273h-5p
- hsa-miR-130b-5p
- hsa-miR-1321
- hsa-miR-1322
- hsa-miR-137-3p
- hsa-miR-147a
- hsa-miR-148b-3p
- hsa-miR-149-3p
- hsa-miR-1827
- hsa-miR-23a-5p
- hsa-miR-23b-5p
- hsa-miR-24-3p
- hsa-miR-30b-3p
- hsa-miR-30c-1-3p
- hsa-miR-30c-2-3p
- hsa-miR-3122
- hsa-miR-335-5p
- hsa-miR-3689a-3p
- hsa-miR-3689b-3p
- hsa-miR-3689c
- hsa-miR-383-3p
- hsa-miR-3913-5p
- hsa-miR-3929
- hsa-miR-3940-5p
- hsa-miR-3941
- hsa-miR-4275
- hsa-miR-4291
- hsa-miR-431-5p
- hsa-miR-4330
- hsa-miR-4445-3p
- hsa-miR-4478
- hsa-miR-4494
- hsa-miR-4507
- hsa-miR-450a-1-3p
- hsa-miR-452-3p
- hsa-miR-4639-3p
- hsa-miR-4639-5p
- hsa-miR-4649-3p
- hsa-miR-466
- hsa-miR-4672
- hsa-miR-4687-5p
- hsa-miR-4722-5p
- hsa-miR-4728-5p
- hsa-miR-4739
- hsa-miR-4753-3p
- hsa-miR-4756-5p
- hsa-miR-4768-3p
- hsa-miR-491-5p
- hsa-miR-499b-5p
- hsa-miR-515-5p
- hsa-miR-519d-5p
- hsa-miR-519e-5p
- hsa-miR-545-3p
- hsa-miR-548al
- hsa-miR-5695
- hsa-miR-6507-5p
- hsa-miR-6513-5p
- hsa-miR-665
- hsa-miR-6768-5p
- hsa-miR-6779-5p
- hsa-miR-6780a-5p
- hsa-miR-6785-5p
- hsa-miR-6788-5p
- hsa-miR-6799-5p
- hsa-miR-6808-5p
- hsa-miR-6839-3p
- hsa-miR-6856-3p
- hsa-miR-6883-5p
- hsa-miR-6893-5p
- hsa-miR-7106-5p
- hsa-miR-7160-5p
- hsa-miR-887-5p
- hsa-miR-9-5p
- hsa-miR-940
